# ZNF266 (zinc finger protein 266)

Organism: Homo sapiens
Source: ChEA3 tissue library, circulatory
Content: genes co-expressed with the factor in samples of this tissue

Co-expressed genes (300):
LETMD1, RBM6, INTS6L, ZNF204P, ZNF33A, LUC7L3, ZNF83, AHSA2P, SRSF11, ZNF700, ANAPC16, ORMDL1, LUC7L, BRWD3, NR2C1, DRAM2, ARGLU1, PARP6, WDR19, ATG14, RFX3, ARHGAP8, RBM39, FBXO11, FAM227B,
MTERF2, SFSWAP, RP11-213G2.3, COA5, ZNF253, ZNF836, ZNF571, VAV1, CBFA2T2, SPATA1, QTMAN, ALDH5A1, LAT2, ZNF721, ZNF345, MS4A6E, PHF10, WASH6P, CYP27C1, RPAIN, CEP95, LRRC37B, RAB11FIP4, ZNF84, ABCA5,
STRBP, SOS2, LRRC28, MED28, COX11, ZNF789, SLC7A6OS, TLCD3B, KHDC4, RHEX, RNF138, POU6F1, NIPBL, ANKDD1A, CMSS1, ENOSF1, AGO4, CEP83, RNPC3, SYCP2, EPHA10, OSGEP, CD302, NKAP, RIMKLA,
BEAN1, CLK4, RBM5, AMN1, PLEKHH1, PNISR, TRIM52, CEP57, IYD, ZNF292, ATF7IP2, GS1-124K5.2, PCF11, CLK1, DGCR5, MKNK1, MAGEA10, ZFAND5, SENP6, SCML4, MACROD2, ZNF767P, NGLY1, TPPP, SRSF5,
CUL3, GLCCI1, FHDC1, GOLGA8A, NCBP3, HOXD9, TBC1D10C, CEBPA, ACTR3B, CNOT10, MBTD1, NT5C3A, ZNF483, ZNF831, PPP1R3E, TMC8, TMEM145, ARRDC2, ZNF10, NKAPP1, RP11-277P12.6, SATB1, SREK1, HOOK1, KDM3A,
GOLGA8B, GLS2, NRG4, CAPN7, KCNB1, OGT, SF3B1, RP11-419C5.2, RPAP3, MPP7, LY6G5B, ZNF350, CYCSP23, TTLL3, TC2N, ARID4A, RP11-106D4.3, PTPN2, FAXDC2, GTF2IRD2B, ESCO1, CT55, C2CD5, ZNF85, SWT1,
ZMYND15, WWOX, LYST, SETD6, BIN2, OTULINL, PDE3B, ZNF107, CEP162, PIGL, MTND4P7, ZNF182, CCDC144CP, CCNL2, LEPROTL1, TBC1D15, PPP2R5C, ZNF518A, ZNF875, ALOX5, TUT4, RP11-726G1.1, NFAM1, AC007386.3, GTF2IRD2,
ZNF254, GOLGA8J, VPS54, CYP3A4, PRSS27, PCMTD2, ZNF43, ANAPC4, ECHDC2, TAS2R4, DMAC2L, SHTN1, GGA2, AKAP9, F5, ITK, RGPD6, ZNF33B, ASH1L, CFAP36, SPOCK2, CHKA, NKTR, GPRASP1, TMEM71,
MED9, DPH6, PPP1R21, GNAL, NRDE2, CLDN16, BCL2, AK9, SYTL1, TRAJ50, JMJD1C, ZNF224, BRD10, FOXN3, CEACAM4, EZH1, LRRC61, SETD2, N4BP2L2, PARVG, GFRAL, H3C9P, RP3-453I5.2, MLANA, LRRC37A2,
NSD3, SYK, ZNF430, PUS10, CNTRL, RBM33, ZFP82, OXNAD1, HOXC10, KTN1, ATRX, DMTF1, HSD17B11, SPIRE2, ZBTB35, FNTA, REV1, BOD1L1, KMT5B, ZNF487, WASH5P, C9orf72, AKNA, SLA, ZNF318,
SLC7A6, PLG, CTXND1, ALG13, FAT2, SMIM8, GSAP, SYNE2, CXorf38, GOLGA8N, SNTN, MECP2, NT5M, ASCC1, HAVCR1, ZNF235, MAK, NSUN5P1, C12orf76, ASB14, RP11-153M7.1, BAZ2B, CSF3R, ZNF569, KARS1P3,
SASH3, ZNF793, CCNL1, PATL2, ZNF554, ZNF652, LCA5L, ZFC3H1, TARS3, PTBP2, PARP8, RESF1, OPRM1, PPIG, TDRD6, SERPINA1, KAT2B, ZC3H6, NIPSNAP2, MAP3K2, RMP64, TAMM41, RPL6P2, ZDHHC11B, FUT3
